Organism: Bos taurus
Source: Gene Ontology annotations
Aspect: biological process
Evidence codes: IBA biological aspect of ancestor; IEA electronic annotation; ISS sequence or structural similarity

Genes annotated directly (5):
- ALKBH2 (alkB homolog 2, alpha-ketoglutarate dependent dioxygenase): involved in, ISS; IBA; IEA
- ALKBH3 (alkB homolog 3, alpha-ketoglutarate dependent dioxygenase): involved in, IEA
- ASCC3 (activating signal cointegrator 1 complex subunit 3): involved in, ISS
- FTO (FTO alpha-ketoglutarate dependent dioxygenase): involved in, IEA
- OTUD4 (OTU deubiquitinase 4): involved in, IEA

GO term: DNA alkylation repair
The repair of alkylation damage in DNA, e.g. the removal of a non-physiological alkyl group from a nucleobase. This is usually mediated by DNA alkyltransferases.
Identifier: GO:0006307
Parent terms: is a DNA repair
